Organism: Mus musculus
Source: miEAA, MNDR mature

microRNAs (20):
mmu-miR-93-5p, mmu-miR-20a-5p, mmu-miR-106b-5p, mmu-miR-212-3p, mmu-miR-17-5p, mmu-miR-92a-1-5p, mmu-miR-132-3p, mmu-miR-20b-5p, mmu-miR-221-3p, mmu-miR-21a-5p, mmu-miR-25-3p, mmu-miR-222-3p, mmu-miR-19b-2-5p, mmu-miR-19b-1-5p, mmu-miR-106a-5p, mmu-miR-92a-3p, mmu-miR-18b-5p, mmu-miR-18a-5p, mmu-miR-363-3p, mmu-miR-19a-3p

microRNA set: Heart Failure
